Organism: Homo sapiens
Source: GenCC gene-disease validity submissions

Genes (1):
- MYH7 (myosin heavy chain 7): strong (autosomal dominant, Ambry Genetics); definitive (autosomal dominant, ClinGen) PMID:11106718 PMID:16983074; strong (autosomal dominant, Labcorp Genetics (formerly Invitae)) PMID:20530761 PMID:21750094; definitive (autosomal dominant, G2P) PMID:11106718 PMID:29093449

Disease: dilated cardiomyopathy 1S
Identifier: MONDO:0013262
